KL (Homo sapiens): relations recorded in curated interaction databases

KL interacts with FGF23 (BioGRID/HPRD) [PMID 17086194, 27879395]; FGFR1 (HPRD) [PMID 17086194]; IGF1R (HPRD) [PMID 18762812]; MDM2 (BioGRID) [PMID 35468874]; MYO3B (IntAct/BioGRID) [PMID 32707033]; SHANK1 (BioGRID) [PMID 35468874].